Megaesophagus
Homo sapiens, Harmonizome dataset DisGeNET Gene-Disease Associations

Link: https://www.disgenet.org/browser/0/1/0/C0025164
Set type: disease
Association: gene-disease associations curated from genetic association studies
Measurement: genetic association by data aggregation from genome-wide association and other genetic association studies

Genes (10):
HLA-DQA1 NTRK1 PCNA CDKN2A NGF HLA-DQB1 PPP1R2C FHIT QPCT TP53
